# response to insulin (GO:0032868)

Organism: Mus musculus
Source: miEAA, GO Annotations indirect mature

microRNAs (120):
mmu-miR-99b-5p mmu-miR-692 mmu-miR-5106 mmu-miR-208a-5p mmu-miR-132-3p mmu-miR-7578 mmu-miR-22-3p mmu-miR-3089-5p mmu-miR-3064-3p mmu-miR-142a-5p mmu-miR-706 mmu-miR-7a-5p mmu-miR-883a-5p mmu-miR-106b-5p mmu-miR-455-3p mmu-miR-3082-5p mmu-miR-200b-3p mmu-miR-425-5p mmu-miR-666-3p mmu-miR-150-5p mmu-miR-217-5p mmu-miR-24-3p mmu-miR-669c-3p mmu-miR-466q mmu-miR-667-3p
mmu-miR-466o-3p mmu-miR-3473c mmu-miR-29b-3p mmu-miR-103-3p mmu-miR-1195 mmu-miR-3095-5p mmu-miR-873a-5p mmu-miR-467f mmu-miR-466l-3p mmu-miR-301b-3p mmu-miR-377-3p mmu-miR-466e-3p mmu-miR-466i-3p mmu-miR-669f-3p mmu-miR-204-5p mmu-miR-669o-3p mmu-miR-124-3p mmu-miR-324-3p mmu-miR-1197-3p mmu-miR-155-5p mmu-miR-501-5p mmu-miR-467e-5p mmu-miR-129-5p mmu-miR-466f-3p mmu-miR-146b-5p
mmu-miR-188-5p mmu-miR-467b-5p mmu-miR-224-5p mmu-miR-466a-3p mmu-miR-34b-5p mmu-miR-126a-3p mmu-miR-125a-3p mmu-miR-3971 mmu-miR-539-3p mmu-miR-1a-3p mmu-miR-504-5p mmu-miR-141-3p mmu-miR-669a-3p mmu-miR-20a-5p mmu-miR-29c-3p mmu-miR-26a-5p mmu-miR-10a-5p mmu-miR-5101 mmu-miR-340-5p mmu-miR-181a-5p mmu-miR-335-3p mmu-miR-7b-5p mmu-miR-125b-2-3p mmu-miR-342-3p mmu-miR-145a-5p
mmu-miR-17-5p mmu-miR-200c-3p mmu-miR-466n-3p mmu-miR-669m-3p mmu-miR-467h mmu-miR-381-3p mmu-miR-1199-5p mmu-miR-195a-5p mmu-miR-7001-3p mmu-miR-3072-3p mmu-miR-709 mmu-miR-200a-3p mmu-miR-139-5p mmu-miR-34a-5p mmu-miR-199a-5p mmu-miR-467g mmu-miR-297a-5p mmu-miR-329-3p mmu-miR-804 mmu-miR-344e-3p mmu-miR-27a-5p mmu-miR-344f-5p mmu-miR-297b-3p mmu-miR-9-5p mmu-miR-466m-3p
mmu-miR-410-3p mmu-miR-223-3p mmu-miR-138-5p mmu-miR-665-3p mmu-miR-10b-5p mmu-miR-466d-3p mmu-miR-883b-3p mmu-miR-15a-5p mmu-miR-29a-3p mmu-miR-30e-5p mmu-miR-883a-3p mmu-miR-3968 mmu-miR-1894-5p mmu-miR-362-3p mmu-miR-344d-3p mmu-miR-370-3p mmu-miR-758-3p mmu-miR-19b-3p mmu-miR-669a-3-3p mmu-miR-186-5p
